Disease: nevoid basal cell carcinoma syndrome 2
Species: Danio rerio
Database: Alliance of Genome Resources disease annotations
Description: A nevoid basal cell carcinoma syndrome that has material basis in heterozygous mutation in the SUFU gene on chromosome 10q24.
Identifier: DOID:0070366
Synonyms: basal cell nevus syndrome 2; BCNS2; NBCCS2
Parent terms: is a nevoid basal cell carcinoma syndrome
Evidence codes: IEA electronic annotation

Associated genes (1):
- sufu (suppressor of fused homolog (Drosophila)): implicated via orthology, IEA based on SUFU (Hsa)
